Organism: Homo sapiens
Source: miEAA, miRTarBase mature

microRNAs (72):
- hsa-miR-519a-5p
- hsa-miR-182-3p
- hsa-miR-342-3p
- hsa-miR-518d-5p
- hsa-miR-4755-3p
- hsa-miR-589-3p
- hsa-miR-197-3p
- hsa-miR-423-5p
- hsa-miR-3975
- hsa-miR-769-3p
- hsa-miR-149-5p
- hsa-miR-1180-3p
- hsa-miR-7854-3p
- hsa-miR-99b-5p
- hsa-let-7b-5p
- hsa-miR-877-3p
- hsa-miR-10a-5p
- hsa-miR-320a-3p
- hsa-miR-526a-5p
- hsa-miR-6134
- hsa-miR-518e-5p
- hsa-miR-3972
- hsa-miR-99b-3p
- hsa-miR-326
- hsa-miR-4776-3p
- hsa-miR-517-5p
- hsa-miR-1226-3p
- hsa-miR-6877-3p
- hsa-miR-597-3p
- hsa-miR-6743-5p
- hsa-miR-6849-3p
- hsa-miR-3123
- hsa-miR-3658
- hsa-miR-744-5p
- hsa-miR-519c-5p
- hsa-miR-519b-5p
- hsa-miR-5006-5p
- hsa-miR-3188
- hsa-miR-621
- hsa-miR-6819-3p
- hsa-miR-221-3p
- hsa-miR-3650
- hsa-miR-1227-3p
- hsa-miR-485-5p
- hsa-miR-518f-5p
- hsa-miR-523-5p
- hsa-miR-2467-5p
- hsa-miR-361-5p
- hsa-miR-3925-5p
- hsa-miR-605-5p
- hsa-miR-1202
- hsa-miR-4688
- hsa-miR-539-5p
- hsa-miR-6867-5p
- hsa-miR-10b-5p
- hsa-miR-522-5p
- hsa-miR-6507-5p
- hsa-miR-193b-3p
- hsa-miR-1307-3p
- hsa-miR-877-5p
- hsa-miR-16-5p
- hsa-miR-34a-5p
- hsa-miR-331-3p
- hsa-miR-4316
- hsa-miR-152-5p
- hsa-miR-652-3p
- hsa-miR-222-3p
- hsa-miR-520g-5p
- hsa-miR-520c-5p
- hsa-miR-935
- hsa-miR-3194-5p
- hsa-miR-6884-5p

microRNA set: ACTG1
